microRNA set: Pla2g7
Species: Mus musculus
Database: miEAA, NPInter mature

microRNAs (13):
mmu-miR-101a-3p, mmu-miR-101b-3p, mmu-miR-139-3p, mmu-miR-155-5p, mmu-miR-1941-3p, mmu-miR-1953, mmu-miR-199a-3p, mmu-miR-199b-3p, mmu-miR-21a-3p, mmu-miR-3099-3p, mmu-miR-34b-3p, mmu-miR-34c-3p, mmu-miR-568
